Gene list: PTK2B human kinase ARCHS4 coexpression
Species: Homo sapiens
Database: Enrichr library ARCHS4 Kinases Coexp
Set type: genes whose expression correlates most with the named gene across public RNA-seq samples
Resource: http://amp.pharm.mssm.edu/archs4

Genes (299):
ABCA7, ABHD17A, ABTB1, AC018755.18, AC093162.5, ACAP1, ADAM8, ADCY7, ADGRE5, ADGRG3, AKNA, ALOX5, ANXA11, AOAH, AP5B1, APBB1IP, ARAP1, ARHGAP25, ARHGAP27, ARHGAP30, ARHGAP4, ARHGAP45, ARHGAP9, ARHGEF1, ARHGEF18,
ARHGEF2, ARRB2, ATG16L2, ATP2A3, ATXN7L3, BCL2, BTK, BTLA, BTN3A1, BTN3A3, C11orf21, C19orf38, CAMKK2, CAMTA2, CARD11, CARMIL2, CCDC69, CCDC88B, CCDC88C, CCM2, CD22, CD300A, CD300LB, CD37, CD48,
CD53, CDC42SE1, CEACAM3, CFP, CIITA, CLASRP, CORO1A, CORO7, CSF2RB, CSK, CTB-133G6.1, CTD-2207O23.3, CTDSP1, CTSS, CXCR1, CYBA, CYBC1, CYTH1, CYTH4, DBNL, DEF6, DENND1C, DENND3, DENND4B, DGKZ,
DNM2, DOCK2, DOCK8, DOK3, DPEP2, EFHD2, EHBP1L1, EML3, EVI2B, EVL, FAM53B, FAM78A, FBRS, FERMT3, FGD3, FGR, FLI1, FLOT2, FMNL1, FNBP1, FPR1, GAK, GIMAP8, GLT1D1, GMIP,
GNAI2, GPSM3, GRB2, GRK6, HCK, HCLS1, HDAC10, HK3, HLA-A, HLA-B, HLA-C, HLA-E, HRH2, ICAM3, IKZF1, IL10RA, IL16, IL17RA, IL6R, INPP5D, IQSEC1, IRF5, ITGAL, ITGAX, ITGB2,
JADE2, JAK3, JAML, KCNAB2, KDM2A, KLF13, KLF2, LAPTM5, LAT2, LCP1, LCP2, LENG8, LGALS9, LILRB3, LIMD2, LRCH4, LRRC25, LSP1, LY75, LYN, MAN2A2, MAP3K3, MAPK8IP3, MARF1, MCL1,
MEF2D, MICAL1, MKNK2, MLLT6, MMP25, MOB3A, MPEG1, MX2, MYD88, MYO1F, MYO1G, MYO9B, NADK, NBEAL2, NCF1, NCF1B, NCF1C, NCF2, NCF4, NCKAP1L, NFAM1, NLRC5, NLRP1, NOD2, NRROS,
NUP210, OGFR, P2RY8, PACS1, PARP10, PARVG, PBX2, PBXIP1, PI4KA, PIK3CD, PIK3R5, PITPNM1, PLCB2, PPM1M, PPP1R16B, PPP1R18, PPP1R9B, PPP6R1, PREX1, PRKCB, PRKCD, PRKD2, PRMT2IP, PSD4, PSTPIP1,
PTAFR, PTPN6, R3HDM4, RAC2, RAPGEF1, RASAL3, RASGRP2, RASGRP4, RASSF2, RASSF5, RCSD1, RELT, RGS14, RGS19, RHOG, RIN3, RIPOR2, RNASET2, RNF166, RNPEPL1, RP11-564A8.8, RPS6KA1, RUNX3, S1PR4, SASH3,
SBNO2, SECTM1, SELPLG, SEMA4A, SEMA4D, SH3BP1, SH3BP2, SHKBP1, SIGLEC14, SIGLEC5, SIPA1, SIRPA, SIRPB1, SIRPB2, SLC12A6, SLC12A9, SMAP2, SNX20, SORL1, SPI1, SPOCK2, SSH2, STAT5B, STAT6, STK10,
STX11, STXBP2, SUN2, SYK, TAGAP, TAP1, TAP2, TBC1D10C, TCIRG1, TEP1, TFEB, TGFB1, THEMIS2, TLE5, TLR8, TMC6, TMC8, TNFRSF10C, TNFRSF14, TNFRSF1B, TNFRSF8, TNK2, TRABD, TRANK1, TRAPPC10,
TRAPPC14, TRIM25, TSC22D4, TTC7A, TXNIP, TYK2, UBA7, UBALD2, UNC13D, USF2, VAMP1, VASP, VAV1, VSIR, WAS, WDFY4, WDTC1, WIPF1, XPO6, XXBAC-BPG246D15.9, YPEL3, ZBTB7B, ZDHHC18, ZNF276
